Organism: Homo sapiens
Source: miEAA, GO Annotations indirect mature

microRNAs (532):
hsa-let-7a-2-3p, hsa-let-7a-5p, hsa-let-7b-5p, hsa-let-7c-3p, hsa-let-7c-5p, hsa-let-7d-5p, hsa-let-7e-5p, hsa-let-7f-5p, hsa-let-7g-3p, hsa-let-7g-5p, hsa-let-7i-5p, hsa-miR-103a-2-5p, hsa-miR-103a-3p, hsa-miR-106a-3p, hsa-miR-107, hsa-miR-10a-3p, hsa-miR-10b-5p, hsa-miR-1200, hsa-miR-1207-5p, hsa-miR-122-3p, hsa-miR-122-5p, hsa-miR-1224-3p, hsa-miR-1228-3p, hsa-miR-124-3p, hsa-miR-1245a,
hsa-miR-1250-3p, hsa-miR-1252-3p, hsa-miR-1266-5p, hsa-miR-1271-3p, hsa-miR-1272, hsa-miR-1273h-5p, hsa-miR-1277-5p, hsa-miR-128-3p, hsa-miR-1285-3p, hsa-miR-1296-5p, hsa-miR-1297, hsa-miR-1301-3p, hsa-miR-1301-5p, hsa-miR-1304-3p, hsa-miR-1305, hsa-miR-1306-5p, hsa-miR-130b-5p, hsa-miR-1322, hsa-miR-1324, hsa-miR-133a-5p, hsa-miR-1343-3p, hsa-miR-136-5p, hsa-miR-138-5p, hsa-miR-139-3p, hsa-miR-142-3p,
hsa-miR-143-5p, hsa-miR-145-5p, hsa-miR-146a-5p, hsa-miR-146b-5p, hsa-miR-1470, hsa-miR-149-3p, hsa-miR-149-5p, hsa-miR-150-5p, hsa-miR-155-5p, hsa-miR-16-5p, hsa-miR-186-5p, hsa-miR-18a-3p, hsa-miR-1909-3p, hsa-miR-1911-5p, hsa-miR-1915-3p, hsa-miR-192-5p, hsa-miR-193b-3p, hsa-miR-196a-5p, hsa-miR-197-3p, hsa-miR-1976, hsa-miR-200c-3p, hsa-miR-202-3p, hsa-miR-202-5p, hsa-miR-208a-5p, hsa-miR-208b-5p,
hsa-miR-20b-5p, hsa-miR-21-5p, hsa-miR-211-3p, hsa-miR-2116-3p, hsa-miR-2117, hsa-miR-212-5p, hsa-miR-214-5p, hsa-miR-215-3p, hsa-miR-215-5p, hsa-miR-219a-1-3p, hsa-miR-221-3p, hsa-miR-222-3p, hsa-miR-223-3p, hsa-miR-2355-5p, hsa-miR-23a-5p, hsa-miR-23b-3p, hsa-miR-23b-5p, hsa-miR-24-3p, hsa-miR-25-3p, hsa-miR-2681-5p, hsa-miR-26a-5p, hsa-miR-26b-5p, hsa-miR-27b-5p, hsa-miR-2909, hsa-miR-29a-3p,
hsa-miR-29b-1-5p, hsa-miR-29b-2-5p, hsa-miR-302a-3p, hsa-miR-302a-5p, hsa-miR-302b-3p, hsa-miR-302c-3p, hsa-miR-302c-5p, hsa-miR-302d-3p, hsa-miR-302e, hsa-miR-3065-5p, hsa-miR-30a-5p, hsa-miR-30b-3p, hsa-miR-30c-1-3p, hsa-miR-30c-2-3p, hsa-miR-31-5p, hsa-miR-3117-3p, hsa-miR-3117-5p, hsa-miR-3121-3p, hsa-miR-3121-5p, hsa-miR-3122, hsa-miR-3125, hsa-miR-3126-5p, hsa-miR-3133, hsa-miR-3135b, hsa-miR-3140-3p,
hsa-miR-3149, hsa-miR-3150b-3p, hsa-miR-3152-5p, hsa-miR-3158-3p, hsa-miR-3160-3p, hsa-miR-3162-5p, hsa-miR-3163, hsa-miR-3169, hsa-miR-3174, hsa-miR-3187-3p, hsa-miR-3187-5p, hsa-miR-3189-3p, hsa-miR-3189-5p, hsa-miR-3190-3p, hsa-miR-3190-5p, hsa-miR-3192-5p, hsa-miR-3194-3p, hsa-miR-32-5p, hsa-miR-320a-3p, hsa-miR-323b-3p, hsa-miR-324-5p, hsa-miR-328-3p, hsa-miR-335-5p, hsa-miR-338-3p, hsa-miR-339-5p,
hsa-miR-33b-3p, hsa-miR-340-5p, hsa-miR-342-3p, hsa-miR-342-5p, hsa-miR-345-3p, hsa-miR-34a-5p, hsa-miR-361-5p, hsa-miR-3613-5p, hsa-miR-362-5p, hsa-miR-363-3p, hsa-miR-3646, hsa-miR-3652, hsa-miR-3662, hsa-miR-3663-5p, hsa-miR-3667-3p, hsa-miR-367-3p, hsa-miR-3670, hsa-miR-3671, hsa-miR-3672, hsa-miR-3675-3p, hsa-miR-3680-3p, hsa-miR-3680-5p, hsa-miR-3685, hsa-miR-3686, hsa-miR-3689a-3p,
hsa-miR-3689b-3p, hsa-miR-3689c, hsa-miR-3689d, hsa-miR-371a-3p, hsa-miR-371a-5p, hsa-miR-371b-3p, hsa-miR-371b-5p, hsa-miR-372-3p, hsa-miR-372-5p, hsa-miR-373-3p, hsa-miR-373-5p, hsa-miR-376a-3p, hsa-miR-377-5p, hsa-miR-378a-5p, hsa-miR-382-5p, hsa-miR-383-3p, hsa-miR-384, hsa-miR-3913-5p, hsa-miR-3916, hsa-miR-3917, hsa-miR-3925-3p, hsa-miR-3926, hsa-miR-3934-3p, hsa-miR-3934-5p, hsa-miR-3943,
hsa-miR-423-3p, hsa-miR-4257, hsa-miR-4267, hsa-miR-4270, hsa-miR-4271, hsa-miR-4273, hsa-miR-4278, hsa-miR-4279, hsa-miR-4282, hsa-miR-4284, hsa-miR-4287, hsa-miR-4290, hsa-miR-4294, hsa-miR-431-5p, hsa-miR-4321, hsa-miR-4323, hsa-miR-4324, hsa-miR-4325, hsa-miR-4425, hsa-miR-4427, hsa-miR-4430, hsa-miR-4435, hsa-miR-4441, hsa-miR-4446-3p, hsa-miR-4454,
hsa-miR-4458, hsa-miR-4465, hsa-miR-4469, hsa-miR-4487, hsa-miR-4492, hsa-miR-4498, hsa-miR-4500, hsa-miR-4502, hsa-miR-4505, hsa-miR-450a-1-3p, hsa-miR-450b-3p, hsa-miR-450b-5p, hsa-miR-4518, hsa-miR-4524b-3p, hsa-miR-4536-5p, hsa-miR-4537, hsa-miR-455-3p, hsa-miR-4635, hsa-miR-4640-5p, hsa-miR-4664-5p, hsa-miR-4667-3p, hsa-miR-4668-3p, hsa-miR-4668-5p, hsa-miR-4676-5p, hsa-miR-4680-3p,
hsa-miR-4684-5p, hsa-miR-4685-3p, hsa-miR-4699-3p, hsa-miR-4700-3p, hsa-miR-4701-5p, hsa-miR-4704-5p, hsa-miR-4705, hsa-miR-4710, hsa-miR-4711-3p, hsa-miR-4712-5p, hsa-miR-4713-3p, hsa-miR-4713-5p, hsa-miR-4716-3p, hsa-miR-4722-3p, hsa-miR-4725-3p, hsa-miR-4726-3p, hsa-miR-4726-5p, hsa-miR-4728-5p, hsa-miR-4731-5p, hsa-miR-4735-5p, hsa-miR-4747-5p, hsa-miR-4753-3p, hsa-miR-4756-3p, hsa-miR-4757-5p, hsa-miR-4759,
hsa-miR-4762-5p, hsa-miR-4763-3p, hsa-miR-4768-5p, hsa-miR-4772-3p, hsa-miR-4772-5p, hsa-miR-4774-3p, hsa-miR-4775, hsa-miR-4778-5p, hsa-miR-4784, hsa-miR-4786-5p, hsa-miR-4793-5p, hsa-miR-4795-5p, hsa-miR-4798-5p, hsa-miR-483-3p, hsa-miR-484, hsa-miR-490-3p, hsa-miR-493-3p, hsa-miR-493-5p, hsa-miR-495-3p, hsa-miR-498-5p, hsa-miR-5001-5p, hsa-miR-5007-3p, hsa-miR-500a-5p, hsa-miR-500b-5p, hsa-miR-501-5p,
hsa-miR-504-3p, hsa-miR-5047, hsa-miR-507, hsa-miR-508-5p, hsa-miR-5088-5p, hsa-miR-5091, hsa-miR-5092, hsa-miR-511-3p, hsa-miR-513c-5p, hsa-miR-514b-5p, hsa-miR-515-3p, hsa-miR-515-5p, hsa-miR-5186, hsa-miR-5187-3p, hsa-miR-5189-3p, hsa-miR-5189-5p, hsa-miR-5196-3p, hsa-miR-5196-5p, hsa-miR-519a-3p, hsa-miR-519b-3p, hsa-miR-519c-3p, hsa-miR-519e-3p, hsa-miR-519e-5p, hsa-miR-520a-3p, hsa-miR-520a-5p,
hsa-miR-520b-3p, hsa-miR-520c-3p, hsa-miR-520d-3p, hsa-miR-520d-5p, hsa-miR-520e-3p, hsa-miR-524-5p, hsa-miR-525-5p, hsa-miR-526b-5p, hsa-miR-532-3p, hsa-miR-544b, hsa-miR-548s, hsa-miR-550a-3-5p, hsa-miR-550a-5p, hsa-miR-557, hsa-miR-5571-3p, hsa-miR-5571-5p, hsa-miR-558, hsa-miR-5582-3p, hsa-miR-5582-5p, hsa-miR-5586-5p, hsa-miR-5591-3p, hsa-miR-564, hsa-miR-5688, hsa-miR-5690, hsa-miR-5691,
hsa-miR-5692b, hsa-miR-5692c, hsa-miR-5693, hsa-miR-5697, hsa-miR-5698, hsa-miR-571, hsa-miR-575, hsa-miR-5787, hsa-miR-580-3p, hsa-miR-588, hsa-miR-589-3p, hsa-miR-589-5p, hsa-miR-590-3p, hsa-miR-605-5p, hsa-miR-6072, hsa-miR-6073, hsa-miR-6077, hsa-miR-6080, hsa-miR-6086, hsa-miR-609, hsa-miR-612, hsa-miR-6131, hsa-miR-615-3p, hsa-miR-616-5p, hsa-miR-622,
hsa-miR-625-5p, hsa-miR-626, hsa-miR-627-3p, hsa-miR-629-3p, hsa-miR-638, hsa-miR-640, hsa-miR-6499-3p, hsa-miR-6502-5p, hsa-miR-6512-3p, hsa-miR-6513-3p, hsa-miR-6513-5p, hsa-miR-6514-3p, hsa-miR-6516-5p, hsa-miR-660-3p, hsa-miR-660-5p, hsa-miR-661, hsa-miR-665, hsa-miR-668-3p, hsa-miR-670-3p, hsa-miR-6720-5p, hsa-miR-6722-3p, hsa-miR-6727-3p, hsa-miR-6731-5p, hsa-miR-6732-5p, hsa-miR-6734-3p,
hsa-miR-6742-3p, hsa-miR-6744-3p, hsa-miR-6746-5p, hsa-miR-6747-3p, hsa-miR-6749-3p, hsa-miR-6750-3p, hsa-miR-6752-3p, hsa-miR-6754-5p, hsa-miR-6757-3p, hsa-miR-6757-5p, hsa-miR-6764-5p, hsa-miR-6767-3p, hsa-miR-6769a-3p, hsa-miR-6771-3p, hsa-miR-6771-5p, hsa-miR-6777-3p, hsa-miR-6778-3p, hsa-miR-6779-3p, hsa-miR-6779-5p, hsa-miR-6780a-5p, hsa-miR-6780b-5p, hsa-miR-6782-3p, hsa-miR-6782-5p, hsa-miR-6783-3p, hsa-miR-6785-5p,
hsa-miR-6788-5p, hsa-miR-6790-3p, hsa-miR-6791-3p, hsa-miR-6794-5p, hsa-miR-6795-3p, hsa-miR-6796-3p, hsa-miR-6798-5p, hsa-miR-6799-5p, hsa-miR-6800-5p, hsa-miR-6802-5p, hsa-miR-6804-5p, hsa-miR-6805-3p, hsa-miR-6805-5p, hsa-miR-6807-5p, hsa-miR-6808-5p, hsa-miR-6809-3p, hsa-miR-6811-3p, hsa-miR-6813-3p, hsa-miR-6819-3p, hsa-miR-6821-3p, hsa-miR-6826-3p, hsa-miR-6829-3p, hsa-miR-6832-3p, hsa-miR-6833-3p, hsa-miR-6833-5p,
hsa-miR-6836-3p, hsa-miR-6840-3p, hsa-miR-6843-3p, hsa-miR-6847-3p, hsa-miR-6847-5p, hsa-miR-6848-3p, hsa-miR-6849-3p, hsa-miR-6851-5p, hsa-miR-6852-5p, hsa-miR-6854-5p, hsa-miR-6856-3p, hsa-miR-6858-3p, hsa-miR-6859-5p, hsa-miR-6860, hsa-miR-6863, hsa-miR-6864-3p, hsa-miR-6867-3p, hsa-miR-6869-5p, hsa-miR-6872-3p, hsa-miR-6873-5p, hsa-miR-6875-5p, hsa-miR-6876-3p, hsa-miR-6877-3p, hsa-miR-6878-3p, hsa-miR-6878-5p,
hsa-miR-6883-5p, hsa-miR-6887-3p, hsa-miR-6890-3p, hsa-miR-6891-3p, hsa-miR-6893-5p, hsa-miR-6894-5p, hsa-miR-6895-5p, hsa-miR-7-1-3p, hsa-miR-7-2-3p, hsa-miR-7-5p, hsa-miR-7106-5p, hsa-miR-7113-3p, hsa-miR-7114-5p, hsa-miR-7153-5p, hsa-miR-7154-3p, hsa-miR-7156-3p, hsa-miR-7156-5p, hsa-miR-744-5p, hsa-miR-762, hsa-miR-764, hsa-miR-765, hsa-miR-766-3p, hsa-miR-766-5p, hsa-miR-769-3p, hsa-miR-769-5p,
hsa-miR-770-5p, hsa-miR-7703, hsa-miR-7844-5p, hsa-miR-7845-5p, hsa-miR-7847-3p, hsa-miR-7851-3p, hsa-miR-7854-3p, hsa-miR-7855-5p, hsa-miR-7975, hsa-miR-7976, hsa-miR-7977, hsa-miR-8071, hsa-miR-8079, hsa-miR-8081, hsa-miR-8083, hsa-miR-8085, hsa-miR-874-5p, hsa-miR-885-5p, hsa-miR-887-5p, hsa-miR-891a-3p, hsa-miR-892b, hsa-miR-921, hsa-miR-92a-1-5p, hsa-miR-92a-3p, hsa-miR-92b-3p,
hsa-miR-93-3p, hsa-miR-939-3p, hsa-miR-940, hsa-miR-96-5p, hsa-miR-98-5p, hsa-miR-99a-3p, hsa-miR-99b-3p

microRNA set: meiotic cell cycle (GO:0051321)
